Organism: Rattus norvegicus
Source: Alliance of Genome Resources disease annotations
Evidence codes: IEA electronic annotation

Associated genes (1):
- Ubiad1 (UbiA prenyltransferase domain containing 1): implicated via orthology, IEA based on UBIAD1 (Hsa), Ubiad1 (Mmu)

Disease: Schnyder corneal dystrophy
A stromal dystrophy that is characterized by abnormal deposition of cholesterol and phospholipids in the cornea and that has material basis in heterozygous mutation in the UBAID1 gene on chromosome 1p36.
Identifier: DOID:0060456
Synonyms: corneal dystrophy crystalline of Schnyder; crystalline stromal dystrophy; hereditary crystalline stromal dystrophy of Schnyder; SCCD; Schnyder crystalline corneal dystrophy
Parent terms: is a autosomal dominant disease; is a stromal dystrophy
